Organism: Rattus norvegicus
Source: Alliance of Genome Resources disease annotations
Further genes annotated only to more specific terms: 3417
Evidence codes: IEA electronic annotation

Associated genes (19):
- Cdc42 (cell division cycle 42): implicated via orthology, IEA based on Cdc42 (Dme)
- Nsd1 (nuclear receptor binding SET domain protein 1): implicated via orthology, IEA based on NSD (Dme)
- Scaf8 (SR-related CTD-associated factor 8): implicated via orthology, IEA based on Isha (Dme)
- Nsd3 (nuclear receptor binding SET domain protein 3): implicated via orthology, IEA based on NSD (Dme)
- Nsd2 (nuclear receptor binding SET domain protein 2): implicated via orthology, IEA based on NSD (Dme)
- Apool2 (apolipoprotein O-like 2): implicated via orthology, IEA based on Mic26-27 (Dme)
- Zdhhc15 (zDHHC palmitoyltransferase 15): implicated via orthology, IEA based on CG1407 (Dme)
- Rps23l1 (ribosomal protein S23 like 1): implicated via orthology, IEA based on RpS23 (Dme)
- Svip (small VCP interacting protein): implicated via orthology, IEA based on Svip (Dme)
- Apool (apolipoprotein O-like): implicated via orthology, IEA based on Mic26-27 (Dme)
- Zdhhc20 (zDHHC palmitoyltransferase 20): implicated via orthology, IEA based on CG1407 (Dme)
- Donson (DNA replication fork stabilization factor DONSON): implicated via orthology, IEA based on hd (Dme)
- Srebf2 (sterol regulatory element binding transcription factor 2): implicated via orthology, IEA based on SREBF2 (Hsa)
- Zdhhc2 (zDHHC palmitoyltransferase 2): implicated via orthology, IEA based on CG1407 (Dme)
- Apoo (apolipoprotein O): implicated via orthology, IEA based on Mic26-27 (Dme)
- Slc10a7 (solute carrier family 10, member 7): implicated via orthology, IEA based on Slc10a7 (Mmu)
- Rps23-ps11 (ribosomal protein S23, pseudogene 11): implicated via orthology, IEA based on RpS23 (Dme)
- Scaf4 (SR-related CTD-associated factor 4): implicated via orthology, IEA based on Isha (Dme)
- Rps23 (ribosomal protein S23): implicated via orthology, IEA based on RpS23 (Dme)

Disease: syndrome
A disease characterized by a group of signs and symptoms that occur together and characterize a particular abnormality.
Identifier: DOID:225
Synonyms: symptom cluster; symptom clusters; syndromes
Parent terms: is a disease
Child terms with annotated genes: restless legs syndrome (11); Stevens-Johnson syndrome (18); xeroderma pigmentosum (13); Asperger syndrome (2); mulibrey nanism (1); Frasier syndrome (1); Usher syndrome (17); Gitelman syndrome (4); Brugada syndrome (10); Sertoli cell-only syndrome (7); yellow nail syndrome (1); Donohue syndrome (1); Carney complex (2); Alstrom syndrome (1); Netherton syndrome (3); Weill-Marchesani syndrome (5); Barth syndrome (4); Liddle syndrome (9); Gamstorp-Wohlfart syndrome (4); visceral heterotaxy (45); Walker-Warburg syndrome (15); orofacial cleft (68); Seckel syndrome (15); Senior-Loken syndrome (8); asphyxiating thoracic dystrophy (22); triple-A syndrome (1); Aicardi-Goutieres syndrome (8); Allan-Herndon-Dudley syndrome (1); oculocutaneous albinism (37); Rh deficiency syndrome (1); arterial tortuosity syndrome (3); Arts syndrome (5); Baller-Gerold syndrome (1); Bart-Pumphrey syndrome (1); Beare-Stevenson cutis gyrata syndrome (1); fetal alcohol syndrome (1); Birk-Barel syndrome (1); Bjornstad syndrome (1); Borjeson-Forssman-Lehmann syndrome (1); Bowen-Conradi syndrome (1); brachydactyly-syndactyly syndrome (1); branchiooculofacial syndrome (1); Brown-Vialetto-Van Laere syndrome (2); electroclinical syndrome (228); infancy electroclinical syndrome (23); ornithine translocase deficiency (2); deafness-dystonia-optic neuronopathy syndrome (5); ARC syndrome (2); Armfield syndrome (1); hydrolethalus syndrome (2); Ogden syndrome (4); proximal symphalangism (2); persistent Mullerian duct syndrome (2); short QT syndrome (5); multiple synostoses syndrome (4); cerebral creatine deficiency syndrome (3); Kahrizi syndrome (1); temtamy preaxial brachydactyly syndrome (1); urofacial syndrome (2); CHARGE syndrome (6)
